dystrophic epidermolysis bullosa pruriginosa
Homo sapiens, GenCC gene-disease validity submissions

Identifier: MONDO:0011398

Genes (1):
- COL7A1 (collagen type VII alpha 1 chain): strong (autosomal dominant, Genomics England PanelApp); strong (autosomal recessive, Genomics England PanelApp); supportive (autosomal dominant, Orphanet); definitive (autosomal dominant, G2P) PMID:10383749
